GO term: regulation of diacylglycerol biosynthetic process
Species: Rattus norvegicus
Database: Gene Ontology annotations
Description: Any process that modulates the frequency, rate or extent of diacylglycerol biosynthetic process.
Identifier: GO:1900480
Synonyms: regulation of diacylglycerol anabolism; regulation of diacylglycerol biosynthesis; regulation of diacylglycerol formation; regulation of diacylglycerol synthesis
Parent terms: is a regulation of lipid biosynthetic process
Regulates: regulates diacylglycerol biosynthetic process
Aspect: biological process
Evidence codes: IEA electronic annotation; ISO sequence orthology; ISS sequence or structural similarity

Genes annotated directly (1):
- Avil (advillin): involved in, ISS; IEA; ISO
